Organism: Homo sapiens
Source: miEAA, miRPathDB GO Cellular component mature

microRNAs (2):
hsa-miR-484, hsa-miR-100-5p

microRNA set: Ku70:Ku80 complex
